GO term: 4-hydroxybenzoate 3-monooxygenase (NADPH) activity
Species: Pseudomonas aeruginosa PAO1
Database: Gene Ontology annotations
Description: Catalysis of the reaction: 4-hydroxybenzoate + H+ + NADPH + O2 = 3,4-dihydroxybenzoate + H2O + NADP+.
Identifier: GO:0106356
Synonyms: 4-hydroxybenzoate 3-monooxygenase [NADPH] activity
Parent terms: is a 4-hydroxybenzoate 3-monooxygenase [NAD(P)H] activity
Aspect: molecular function
Evidence codes: EXP inferred from experiment; IEA electronic annotation

Genes annotated directly (1):
- pobA (4-hydroxybenzoate 3-monooxygenase): enables, EXP PMID:1910043; IEA
